positive regulation of cholesterol transport
Bos taurus, Gene Ontology annotations

Any process that activates or increases the frequency, rate or extent of the directed movement of cholesterol into, out of or within a cell, or between cells, by means of some agent such as a transporter or pore.

Identifier: GO:0032376
Synonyms: up regulation of cholesterol transport; up-regulation of cholesterol transport; upregulation of cholesterol transport
Parent terms: is a positive regulation of sterol transport; is a regulation of cholesterol transport
Regulates: positively regulates cholesterol transport
Child terms with annotated genes: positive regulation of cholesterol efflux (11); positive regulation of intracellular cholesterol transport (1); positive regulation of reverse cholesterol transport (1)
Aspect: biological process
Evidence codes: IEA electronic annotation

Genes annotated directly: involved in, IEA (5):
ABCA12 ABCA13 ABCB4 LIPG NR1H3

Further genes annotated to more specific terms (11):
- ABCA5 (ATP binding cassette subfamily A member 5)
- SCP2 (sterol carrier protein 2)
- APOE (apolipoprotein E)
- ABCA3 (ATP binding cassette subfamily A member 3)
- SIRT1 (sirtuin 1)
- ADIPOQ (adiponectin, C1Q and collagen domain containing)
- PTCH1 (patched 1)
- EEPD1 (endonuclease/exonuclease/phosphatase family domain containing 1)
- NR1H2 (nuclear receptor subfamily 1 group H member 2)
- GPS2 (G protein pathway suppressor 2)
- APOA1 (apolipoprotein A1)
